Organism: Homo sapiens
Source: DSigDB
Evidence: PubChem bioassay activity

Targets (1):
- ESR1 (estrogen receptor 1): Ratio Potency (uM) 18.2807 uM; Potency 23.9145 uM; Potency 29.8493 uM; ER Potency (uM) 31.0171 uM

Compound: Paricalcitol
